# BRAF (B-Raf proto-oncogene, serine/threonine kinase)

Organism: Homo sapiens
Source: KEA3, PIPs library
Content: binding partners predicted by PIPs

Interacting proteins (94):
- GRIN1 (glutamate ionotropic receptor NMDA type subunit 1)
- CBX3 (chromobox 3)
- HSP90AA1 (heat shock protein 90 alpha family class A member 1)
- HGS (hepatocyte growth factor-regulated tyrosine kinase substrate)
- SMARCA5 (SNF2 related chromatin remodeling ATPase 5)
- RANBP3 (RAN binding protein 3)
- JDP2 (Jun dimerization protein 2)
- MAPK8IP3 (mitogen-activated protein kinase 8 interacting protein 3)
- SGK2 (serum/glucocorticoid regulated kinase 2)
- PDLIM5 (PDZ and LIM domain 5)
- GABRR1 (gamma-aminobutyric acid type A receptor subunit rho1)
- DUSP1 (dual specificity phosphatase 1)
- GGA3 (golgi associated, gamma adaptin ear containing, ARF binding protein 3)
- NRAS (NRAS proto-oncogene, GTPase)
- PRKCI (protein kinase C iota)
- CBL (Cbl proto-oncogene)
- GRIA1 (glutamate ionotropic receptor AMPA type subunit 1)
- INSR (insulin receptor)
- RRAS (RAS related)
- RCC1 (regulator of chromosome condensation 1)
- BCL2L1 (BCL2 like 1)
- ELK1 (ETS transcription factor ELK1)
- RPS6KA2 (ribosomal protein S6 kinase A2)
- RGS2 (regulator of G protein signaling 2)
- CASP9 (caspase 9)
- KDM6A (lysine demethylase 6A)
- GJB1 (gap junction protein beta 1)
- DPP8 (dipeptidyl peptidase 8)
- DUSP2 (dual specificity phosphatase 2)
- CD44 (CD44 molecule (IN blood group))
- GRB10 (growth factor receptor bound protein 10)
- CDC23 (cell division cycle 23)
- HNRNPD (heterogeneous nuclear ribonucleoprotein D)
- BCL2 (BCL2 apoptosis regulator)
- PDPK1 (3-phosphoinositide dependent protein kinase 1)
- CDK5 (cyclin dependent kinase 5)
- LSP1 (lymphocyte specific protein 1)
- LEPR (leptin receptor)
- MAPK3 (mitogen-activated protein kinase 3)
- HLA-C (major histocompatibility complex, class I, C)
- YWHAB (tyrosine 3-monooxygenase/tryptophan 5-monooxygenase activation protein beta)
- DUSP3 (dual specificity phosphatase 3)
- RPS6KA4 (ribosomal protein S6 kinase A4)
- NES (nestin)
- EP300 (EP300 lysine acetyltransferase)
- PPP1R12C (protein phosphatase 1 regulatory subunit 12C)
- HSPA8 (heat shock protein family A (Hsp70) member 8)
- FBXO4 (F-box protein 4)
- MAP2K1 (mitogen-activated protein kinase kinase 1)
- PPP1R8 (protein phosphatase 1 regulatory subunit 8)
- RASGRF1 (Ras protein specific guanine nucleotide releasing factor 1)
- DUSP6 (dual specificity phosphatase 6)
- IRF7 (interferon regulatory factor 7)
- MDM4 (MDM4 regulator of p53)
- RNPS1 (RNA binding protein with serine rich domain 1)
- ZBTB21 (zinc finger and BTB domain containing 21)
- RAN (RAN, member RAS oncogene family)
- RIN1 (Ras and Rab interactor 1)
- AQP2 (aquaporin 2)
- CCND2 (cyclin D2)
- RASA3 (RAS p21 protein activator 3)
- RAC2 (Rac family small GTPase 2)
- HSF1 (heat shock transcription factor 1)
- NPR3 (natriuretic peptide receptor 3)
- KRT1 (keratin 1)
- PRKCE (protein kinase C epsilon)
- PEBP1 (phosphatidylethanolamine binding protein 1)
- NDP (norrin cystine knot growth factor NDP)
- EPRS1 (glutamyl-prolyl-tRNA synthetase 1)
- COPE (coat protein complex I subunit epsilon)
- UBAP2 (ubiquitin associated protein 2)
- MAP2K2 (mitogen-activated protein kinase kinase 2)
- EGF (epidermal growth factor)
- ARAF (A-Raf proto-oncogene, serine/threonine kinase)
- CDC25A (cell division cycle 25A)
- DUSP4 (dual specificity phosphatase 4)
- CREB1 (cAMP responsive element binding protein 1)
- SH3BP5 (SH3 domain binding protein 5)
- PTGIR (prostaglandin I2 receptor)
- NEK8 (NIMA related kinase 8)
- SGK1 (serum/glucocorticoid regulated kinase 1)
- NPPC (natriuretic peptide C)
- RPA2 (replication protein A2)
- PLEKHA5 (pleckstrin homology domain containing A5)
- RAF1 (Raf-1 proto-oncogene, serine/threonine kinase)
- PRKCG (protein kinase C gamma)
- SF1 (splicing factor 1)
- PRKCZ (protein kinase C zeta)
- SGK3 (serum/glucocorticoid regulated kinase family member 3)
- CSF1R (colony stimulating factor 1 receptor)
- ENO2 (enolase 2)
- DUSP16 (dual specificity phosphatase 16)
- MAPK1 (mitogen-activated protein kinase 1)
- NHERF2 (NHERF family PDZ scaffold protein 2)
